# Epidermolysis Bullosa Simplex

Organism: Homo sapiens
Source: Enrichr library DisGeNET
Set type: genes associated with a disease
Resource: https://www.disgenet.org

Genes (25):
PLEC, KRT10, MMP9, MAPK8, FN1, EXPH5, BHLHE23, KRT1, KRT17, ITGB4, KRT5, CXCL8, KRT14, NAT9, PLOD3, HSP90AA1, KRT80, COL17A1, KRT9, KLHL24, TGM5, VIM, GFAP, DES, IVL
